Curated gene-disease associations, DisGeNET
Organism: Homo sapiens
Each line gives the genes, then the name.

ANK1 -> SPHEROCYTOSIS, TYPE 1 (disorder)
SPTA1 -> SPHEROCYTOSIS, TYPE 3 (disorder)
TRIP4 -> SPINAL MUSCULAR ATROPHY WITH CONGENITAL BONE FRACTURES 1
ASCC1 -> SPINAL MUSCULAR ATROPHY WITH CONGENITAL BONE FRACTURES 2
IGHMBP2 -> SPINAL MUSCULAR ATROPHY WITH RESPIRATORY DISTRESS 1
DNAJB2 -> SPINAL MUSCULAR ATROPHY, DISTAL, AUTOSOMAL RECESSIVE, 5
TRPV4 -> SPINAL MUSCULAR ATROPHY, DISTAL, CONGENITAL NONPROGRESSIVE (disorder)
CHCHD10 -> SPINAL MUSCULAR ATROPHY, JOKELA TYPE
VAPB -> SPINAL MUSCULAR ATROPHY, LATE-ONSET, FINKEL TYPE
BICD2 -> SPINAL MUSCULAR ATROPHY, LOWER EXTREMITY-PREDOMINANT, 2A, CHILDHOOD ONSET, AUTOSOMAL DOMINANT
BICD2 -> SPINAL MUSCULAR ATROPHY, LOWER EXTREMITY-PREDOMINANT, 2B, PRENATAL ONSET, AUTOSOMAL DOMINANT
SMN1 -> SPINAL MUSCULAR ATROPHY, TYPE IV
TTBK2 -> SPINOCEREBELLAR ATAXIA 11
ITPR1 -> SPINOCEREBELLAR ATAXIA 15
IFRD1 -> SPINOCEREBELLAR ATAXIA 18
SCA20 -> SPINOCEREBELLAR ATAXIA 20
TMEM240 -> SPINOCEREBELLAR ATAXIA 21
PDYN -> SPINOCEREBELLAR ATAXIA 23
EEF2 -> SPINOCEREBELLAR ATAXIA 26
FGF14 -> SPINOCEREBELLAR ATAXIA 27
AFG3L2 -> SPINOCEREBELLAR ATAXIA 28
ITPR1 -> SPINOCEREBELLAR ATAXIA 29
BEAN1 -> SPINOCEREBELLAR ATAXIA 31 (disorder)
TGM6 -> SPINOCEREBELLAR ATAXIA 35
DAB1, SCA37 -> SPINOCEREBELLAR ATAXIA 37
TRPC3 -> SPINOCEREBELLAR ATAXIA 41
CACNA1G -> SPINOCEREBELLAR ATAXIA 42
CACNA1G -> SPINOCEREBELLAR ATAXIA 42, EARLY-ONSET, SEVERE, WITH NEURODEVELOPMENTAL DEFICITS
MME -> SPINOCEREBELLAR ATAXIA 43
GRM1 -> SPINOCEREBELLAR ATAXIA 44
FAT2 -> SPINOCEREBELLAR ATAXIA 45
PLD3 -> SPINOCEREBELLAR ATAXIA 46
PUM1 -> SPINOCEREBELLAR ATAXIA 47
ATXN8, ATXN8OS -> SPINOCEREBELLAR ATAXIA 8
POLG -> SPINOCEREBELLAR ATAXIA WITH EPILEPSY
SETX, APTX, PIK3R5 -> SPINOCEREBELLAR ATAXIA, AUTOSOMAL RECESSIVE 1
ANO10 -> SPINOCEREBELLAR ATAXIA, AUTOSOMAL RECESSIVE 10
SYT14 -> SPINOCEREBELLAR ATAXIA, AUTOSOMAL RECESSIVE 11
WWOX -> SPINOCEREBELLAR ATAXIA, AUTOSOMAL RECESSIVE 12
GRM1 -> SPINOCEREBELLAR ATAXIA, AUTOSOMAL RECESSIVE 13
